Disease: primary ciliary dyskinesia 37
Species: Xenopus tropicalis
Database: Alliance of Genome Resources disease annotations
Description: A primary ciliary dyskinesia that has material basis in homozygous mutation in the DNAH1 gene on chromosome 3p21.
Identifier: DOID:0080266
Parent terms: is a primary ciliary dyskinesia
Evidence codes: IEA electronic annotation

Associated genes (1):
- dnah1 (dynein axonemal heavy chain 1): implicated via orthology, IEA based on DNAH1 (Hsa)
